Organism: Drosophila melanogaster
Source: FlyBase gene groups

Members (1):
- CG10098 (uncharacterized protein)

Gene group: C69 cysteine exopeptidases (C69P)
Identifier: FBgg0001413
Parent terms: subgroup of Cysteine peptidases (CPEPT)
